TG(22:5(4Z,7Z,10Z,13Z,16Z)/24:0/18:4(6Z,9Z,12Z,15Z))
Homo sapiens, Harmonizome dataset HMDB Metabolites of Enzymes

Link: http://www.hmdb.ca/metabolites/HMDB54959
Set type: metabolite
Association: protein-metabolite associations by manual literature curation
Measurement: association by literature curation

Genes (34):
APOA1 APOA4 APOA5 APOB APOC3 APOE CD36 CEL CES1 CETP CPT1A CPT1B CPT2 DGAT1 DGAT2 LIPA LIPC LIPE LIPF LIPG LPL MGLL MOGAT1 MOGAT2 MOGAT3
MTTP P4HB PLB1 PNLIP PNLIPRP1 PNLIPRP2 PNPLA3 PNPLA4 SLC27A1
